# peptide transmembrane transporter activity (GO:1904680)

Organism: Homo sapiens
Source: miEAA, GO Annotations indirect mature

microRNAs (8):
- hsa-miR-335-5p
- hsa-miR-124-3p
- hsa-miR-346
- hsa-miR-4690-3p
- hsa-miR-21-5p
- hsa-miR-6840-3p
- hsa-miR-4323
- hsa-miR-5685
